Organism: Homo sapiens
Source: Rat Genome Database disease ontology annotations
Evidence codes: IAGP association of genotype and phenotype

Genes annotated directly (1):
- SCN3A (sodium voltage-gated channel alpha subunit 3): IAGP from ClinVar; IAGP from OMIM; IAGP from ClinVar PMID:16199547; 3 more

Disease: developmental and epileptic encephalopathy 62
A developmental and epileptic encephalopathy characterized by onset of refractory seizures in the first weeks or months of life, severe to profound developmental delay, hypotonia, and impaired motor and cognitive development that has material basis in heterozygous mutation in the SCN3A gene on chromosome 2q24.
Identifier: DOID:0080420
Synonyms: DEE62; early infantile epileptic encephalopathy 62; EIEE62; SCN3A-RELATED NEURODEVELOPMENTAL DISORDER
Parent terms: is a early infantile epileptic encephalopathy; is a autosomal dominant disease; is a developmental and epileptic encephalopathy
